# adenosine

Organism: Homo sapiens
Source: DrugCentral

Targets (12):
- ADA (adenosine deaminase): pKd 4.602; enzyme
- ADK (adenosine kinase): pIC50 6; kinase
- ADORA1 (adenosine A1 receptor): agonist; mechanism of action; pEC50 6.509; gpcr
- ADORA2A (adenosine A2a receptor): agonist; mechanism of action; pEC50 6.155; gpcr
- ADORA2B (adenosine A2b receptor): agonist; mechanism of action; pEC50 4.62; gpcr
- ADORA3 (adenosine A3 receptor): agonist; pKi 6.54; gpcr
- AHCY (adenosylhomocysteinase): pKm 5.796; enzyme
- DOT1L (DOT1 like histone lysine methyltransferase): pIC50 4; enzyme
- GAPDH (glyceraldehyde-3-phosphate dehydrogenase): pIC50 4.46; enzyme
- MAP3K7 (mitogen-activated protein kinase kinase kinase 7): pKd 5.36; kinase
- PI4K2A (phosphatidylinositol 4-kinase type 2 alpha): inhibitor; pIC50 5; kinase
- PI4K2B (phosphatidylinositol 4-kinase type 2 beta): inhibitor; pIC50 5; kinase
